GO term: misfolded protein binding
Species: Candida parapsilosis CDC317
Database: Gene Ontology annotations
Description: Binding to a misfolded protein.
Identifier: GO:0051787
Parent terms: is a protein binding
Aspect: molecular function
Evidence codes: IEA electronic annotation

Genes annotated directly (2):
- CPAR2_407660 (peptide-N4-(N-acetyl-beta-glucosaminyl)asparagine amidase): enables, IEA
- HSP104 (chaperone ATPase): enables, IEA
